Organism: Danio rerio
Source: FishEnrichr library GO Biological Process 2018
Set type: genes annotated to a Gene Ontology biological process

Genes (53):
- pimr164 (Pim proto-oncogene, serine/threonine kinase, related 164)
- pimr79 (Pim proto-oncogene, serine/threonine kinase, related 79)
- pimr59 (Pim proto-oncogene, serine/threonine kinase, related 59)
- pimr166 (Pim proto-oncogene, serine/threonine kinase, related 166)
- fynb (FYN proto-oncogene, Src family tyrosine kinase b)
- pimr169 (Pim proto-oncogene, serine/threonine kinase, related 169)
- pimr63 (Pim proto-oncogene, serine/threonine kinase, related 63)
- pimr165 (Pim proto-oncogene, serine/threonine kinase, related 165)
- pimr109 (Pim proto-oncogene, serine/threonine kinase, related 109)
- tnk2a (tyrosine kinase, non-receptor, 2a)
- LOC100333446 (serine/threonine-protein kinase pim-2-like)
- pimr68 (Pim proto-oncogene, serine/threonine kinase, related 68)
- pimr76 (Pim proto-oncogene, serine/threonine kinase, related 76)
- pimr106 (Pim proto-oncogene, serine/threonine kinase, related 106)
- camk2g1 (calcium/calmodulin dependent protein kinase II gamma 1)
- pimr179 (Pim proto-oncogene, serine/threonine kinase, related 179)
- mknk2b (MAPK interacting serine/threonine kinase 2b)
- pimr168 (Pim proto-oncogene, serine/threonine kinase, related 168)
- pimr58 (Pim proto-oncogene, serine/threonine kinase, related 58)
- pimr175 (Pim proto-oncogene, serine/threonine kinase, related 175)
- LOC568866 (serine/threonine-protein kinase pim-1-like)
- fyna (FYN proto-oncogene, Src family tyrosine kinase a)
- si:ch73-206d17
- si:ch211-160d20
- pimr188 (Pim proto-oncogene, serine/threonine kinase, related 188)
- pimr66 (Pim proto-oncogene, serine/threonine kinase, related 66)
- ephb3a (eph receptor B3a)
- pimr177 (Pim proto-oncogene, serine/threonine kinase, related 177)
- mknk2a (MAPK interacting serine/threonine kinase 2a)
- pimr212 (Pim proto-oncogene, serine/threonine kinase, related 212)
- pimr70 (Pim proto-oncogene, serine/threonine kinase, related 70)
- pimr69 (Pim proto-oncogene, serine/threonine kinase, related 69)
- pimr201 (Pim proto-oncogene, serine/threonine kinase, related 201)
- pimr75 (Pim proto-oncogene, serine/threonine kinase, related 75)
- pimr88 (Pim proto-oncogene, serine/threonine kinase, related 88)
- si:dkey-80c24
- lrrc1 (leucine rich repeat containing 1)
- pimr85 (Pim proto-oncogene, serine/threonine kinase, related 85)
- pimr78 (Pim proto-oncogene, serine/threonine kinase, related 78)
- pimr209 (Pim proto-oncogene, serine/threonine kinase, related 209)
- pimr65 (Pim proto-oncogene, serine/threonine kinase, related 65)
- fes (FES proto-oncogene, tyrosine kinase)
- pimr108 (Pim proto-oncogene, serine/threonine kinase, related 108)
- pimr67 (Pim proto-oncogene, serine/threonine kinase, related 67)
- pimr214 (Pim proto-oncogene, serine/threonine kinase, related 214)
- pimr167 (Pim proto-oncogene, serine/threonine kinase, related 167)
- si:ch211-57m13
- pimr60 (Pim proto-oncogene, serine/threonine kinase, related 60)
- pimr83 (Pim proto-oncogene, serine/threonine kinase, related 83)
- fer (fer tyrosine kinase)
- itk (IL2 inducible T cell kinase)
- mknk1 (MAPK interacting serine/threonine kinase 1)
- si:ch211-167j9

Set: pimr64
